Organism: Mus musculus
Source: CellMarker 2.0
Tissue: Heart
Condition: normal

Marker genes (1):
- Fabp4 (fatty acid binding protein 4, adipocyte): experiment (PMID 33203221)

Cell type: Vascular endothelial cell, Heart
Cell Ontology: CL:0000115
Papers: VEGF-B Promotes Endocardium-Derived Coronary Vessel Development and Cardiac Regeneration. Circulation 2020 (PMID 33203221)
